Organism: Canis lupus familiaris
Source: Gene Ontology annotations
Aspect: cellular component
Evidence codes: IEA electronic annotation

Genes annotated directly (1):
- BMS1 (BMS1 ribosome biogenesis factor): part of, IEA

Further genes annotated to more specific terms (100):
- A0A8I3MK34
- A0A8I3MS79
- A0A8I3MSN1
- A0A8I3MWI6
- A0A8I3MXB5
- A0A8I3N7K4
- A0A8I3PC64
- A0A8I3PXJ2
- A0A8I3Q8V1
- A0A8I3S4W9
- AATF (apoptosis antagonizing transcription factor)
- BOP1 (BOP1 ribosomal biogenesis factor)
- BYSL (bystin like)
- CMSS1 (cms1 ribosomal small subunit homolog)
- DCAF13 (DDB1 and CUL4 associated factor 13)
- DHX37 (DEAH-box helicase 37)
- DNTTIP2 (deoxynucleotidyltransferase terminal interacting protein 2)
- EBNA1BP2 (EBNA1 binding protein 2)
- EMG1 (EMG1 N1-specific pseudouridine methyltransferase)
- EXOSC10 (exosome component 10)
- FBL (fibrillarin)
- FBLL1 (fibrillarin like rRNA 2'-O-methyltransferase 1)
- FCF1 (FCF1 rRNA-processing protein)
- FSAF1 (40S small subunit processome assembly factor 1)
- FTSJ3 (FtsJ RNA 2'-O-methyltransferase 3)
- HEATR1 (HEAT repeat containing 1)
- IMP3 (IMP U3 small nucleolar ribonucleoprotein 3)
- IMP4 (IMP U3 small nucleolar ribonucleoprotein 4)
- KRI1 (KRI1 homolog)
- LAS1L (LAS1 like ribosome biogenesis factor)
- LOC102151399 (ribosome biogenesis protein NSA2 homolog)
- LOC119867648 (rRNA-processing protein FCF1 homolog)
- LOC475405 (KRR1 small subunit processome component homolog)
- LOC609886 (NHP2-like protein 1)
- LOC610048 (pre-rRNA-processing protein TSR1 homolog)
- LTV1 (LTV1 ribosome biogenesis factor)
- MAK16 (MAK16 homolog)
- MDN1 (midasin AAA ATPase 1)
- MPHOSPH10 (M-phase phosphoprotein 10)
- MRTO4 (MRT4 homolog, ribosome maturation factor)
- NAT10 (N-acetyltransferase 10)
- NGDN (neuroguidin)
- NIP7 (nucleolar pre-rRNA processing protein NIP7)
- NOB1 (NIN1 (RPN12) binding protein 1 homolog)
- NOC2L (NOC2 like nucleolar associated transcriptional repressor)
- NOC4L (nucleolar complex associated 4 homolog)
- NOL10 (nucleolar protein 10)
- NOL6 (nucleolar protein 6)
- NOP14 (NOP14 nucleolar protein)
- NOP56 (NOP56 ribonucleoprotein)
- NOP58 (NOP58 ribonucleoprotein)
- NOP9 (NOP9 nucleolar protein)
- PDCD11 (programmed cell death 11)
- PES1 (pescadillo ribosomal biogenesis factor 1)
- PNO1 (partner of NOB1 homolog)
- PPAN (peter pan homolog)
- PRKDC (protein kinase, DNA-activated, catalytic subunit)
- PWP2 (PWP2 small subunit processome component)
- RCL1 (RNA terminal phosphate cyclase like 1)
- RIOK1 (RIO kinase 1)
- RIOK2 (RIO kinase 2)
- RIOK3 (RIO kinase 3)
- RPF1 (ribosome production factor 1 homolog)
- RPS11 (ribosomal protein S11)
- RPS12 (ribosomal protein S12)
- RPS13 (ribosomal protein S13)
- RPS16 (ribosomal protein S16)
- RPS17 (ribosomal protein S17)
- RPS27 (ribosomal protein S27)
- RPS27A (ribosomal protein S27a)
- RPS28 (ribosomal protein S28)
- RPS4X (ribosomal protein S4 X-linked)
- RPS7 (ribosomal protein S7)
- RRP1 (ribosomal RNA processing 1)
- RRP15 (ribosomal RNA processing 15 homolog)
- RRP1B (ribosomal RNA processing 1B)
- RRP7 (ribosomal RNA processing 7 homolog)
- RRP9 (ribosomal RNA processing 9, U3 small nucleolar RNA binding protein)
- RRS1 (ribosome biogenesis regulator 1 homolog)
- SLX9 (SLX9 ribosome biogenesis factor)
- SRFBP1 (serum response factor binding protein 1)
- TBL3 (transducin beta like 3)
- UTP11 (UTP11 small subunit processome component)
- UTP14A (UTP14A small subunit processome component)
- UTP18 (UTP18 small subunit processome component)
- UTP20 (UTP20 small subunit processome component)
- UTP23 (UTP23 small subunit processome component)
- UTP25 (UTP25 small subunit processome component)
- UTP3 (UTP3 small subunit processome component)
- UTP4 (UTP4 small subunit processome component)
- UTP6 (UTP6 small subunit processome component)
- WDR12 (WD repeat domain 12)
- WDR3 (WD repeat domain 3)
- WDR36 (WD repeat domain 36)
- WDR43 (WD repeat domain 43)
- WDR46 (WD repeat domain 46)
- WDR74 (WD repeat domain 74)
- WDR75 (WD repeat domain 75)
- XRCC5 (X-ray repair cross complementing 5)
- ZNF622 (zinc finger protein 622)

GO term: preribosome
Any complex of pre-rRNAs, ribosomal proteins, and associated proteins formed during ribosome biogenesis.
Identifier: GO:0030684
Parent terms: is a ribonucleoprotein complex
Child terms with annotated genes: 90S preribosome (33); preribosome, large subunit precursor (21); preribosome, small subunit precursor (15); small-subunit processome (63)
